Transcription factor: HOXB5 (homeobox B5)
Species: Homo sapiens
Database: TFLink, small- and large-scale evidence

Targets (2):
KDM5A, DENND4A
